Gene set: positive regulation of insulin secretion
Species: Homo sapiens
Database: Harmonizome dataset GO Biological Process Annotations 2025
Description: Any process that activates or increases the frequency, rate or extent of the regulated release of insulin. (Gene Ontology, GO_0032024)
Link: http://amigo.geneontology.org/amigo/term/GO:0032024
Set type: biological process
Association: gene-biological process associations from curated gene annotations
Measurement: association by literature curation

Genes (42):
- AACS (acetoacetyl-CoA synthetase)
- ACSL4 (acyl-CoA synthetase long chain family member 4)
- ADCY8 (adenylate cyclase 8)
- ANO1 (anoctamin 1)
- BAD (BCL2 associated agonist of cell death)
- BAIAP3 (BAI1 associated protein 3)
- BLK (BLK proto-oncogene, Src family tyrosine kinase)
- C2CD2L (C2CD2 like)
- CAPN10 (calpain 10)
- CFTR (CF transmembrane conductance regulator)
- DOC2B (double C2 domain beta)
- FFAR1 (free fatty acid receptor 1)
- GCG (glucagon)
- GHRL (ghrelin and obestatin prepropeptide)
- GPER1 (G protein-coupled estrogen receptor 1)
- GPLD1 (glycosylphosphatidylinositol specific phospholipase D1)
- GRID1 (glutamate ionotropic receptor delta type subunit 1)
- HLA-DRB1 (major histocompatibility complex, class II, DR beta 1)
- IRS2 (insulin receptor substrate 2)
- ISL1 (ISL LIM homeobox 1)
- LRRC8A (leucine rich repeat containing 8 VRAC subunit A)
- MAP4K2 (mitogen-activated protein kinase kinase kinase kinase 2)
- MCU (mitochondrial calcium uniporter)
- MYRIP (myosin VIIA and Rab interacting protein)
- NLGN2 (neuroligin 2)
- NNAT (neuronatin)
- PDHX (pyruvate dehydrogenase complex component X)
- PLA2G6 (phospholipase A2 group VI)
- PPP3CB (protein phosphatase 3 catalytic subunit beta)
- PRKCA (protein kinase C alpha)
- PSMD9 (proteasome 26S subunit, non-ATPase 9)
- RBP4 (retinol binding protein 4)
- RFX6 (regulatory factor X6)
- SIRT6 (sirtuin 6)
- SLC30A8 (solute carrier family 30 member 8)
- SOX4 (SRY-box transcription factor 4)
- STX4 (syntaxin 4)
- TCF7L2 (transcription factor 7 like 2)
- TM7SF3 (transmembrane 7 superfamily member 3)
- TRH (thyrotropin releasing hormone)
- TRPM4 (transient receptor potential cation channel subfamily M member 4)
- TUNAR (transmembrane neural differentiation associated intracellular calcium regulator)
